Mast cells, Oral
Homo sapiens, singleCellBase

Papers: High expression of ACE2 receptor of 2019-nCoV on the epithelial cells of oral mucosa
Tissue: Oral

Markers, PMID 32094336 (4):
- CMA1 (chymase 1)
- MS4A2 (membrane spanning 4-domains A2)
- TPSAB1 (tryptase alpha/beta 1)
- TPSB2 (tryptase beta 2)
